cysteine-type endopeptidase activity
Aspergillus nidulans FGSC A4, Gene Ontology annotations

Catalysis of the hydrolysis of internal, alpha-peptide bonds in a polypeptide chain by a mechanism in which the sulfhydryl group of a cysteine residue at the active center acts as a nucleophile.

Identifier: GO:0004197
Synonyms: thiol endopeptidase activity
Parent terms: is a endopeptidase activity; is a cysteine-type peptidase activity
Child terms with annotated genes: GPI-anchor transamidase activity (1); calcium-dependent cysteine-type endopeptidase activity (2)
Aspect: molecular function
Evidence codes: IBA biological aspect of ancestor; IEA electronic annotation

Genes annotated directly (3):
- ANIA_06399 (C1 family peptidase): enables, IEA
- atg4: enables, IBA; IEA
- bimB: enables, IBA; IEA

Genes annotated directly: enables, IBA (4):
casA, palB, ANIA_02503, ANIA_03882

Further genes annotated to more specific terms (2):
- ANIA_00871 (GPI-anchor transamidase)
- ANIA_10513 (calpain-like protein)
